SOS response
Escherichia coli K-12, Gene Ontology annotations

An error-prone process for repairing damaged microbial DNA.

Identifier: GO:0009432
Parent terms: is a DNA damage response
Aspect: biological process
Evidence codes: EXP inferred from experiment; IBA biological aspect of ancestor; IDA direct assay; IEA electronic annotation; IEP expression pattern; IMP mutant phenotype; NAS non-traceable author statement; RCA reviewed computational analysis; TAS traceable author statement

Genes annotated directly (24):
- dinD (DNA damage-inducible protein D): acts upstream of or within, IMP PMID:8002613
- polB (DNA polymerase II): acts upstream of or within, IEP PMID:2228959 | involved in, IBA
- ruvA (Holliday junction branch migration complex subunit RuvA): acts upstream of or within, IEP PMID:2842314; RCA PMID:3279394 | involved in, IBA; IEA
- rimK (ribosomal protein S6 modification protein): acts upstream of or within, IMP PMID:23292777 | involved in, IBA
- recX (RecA inhibitor RecX): acts upstream of or within, IEP PMID:12427742 | involved in, IBA
- yafO (ribosome-dependent mRNA interferase toxin YafO): involved in, NAS PMID:19837801
- ssb (ssDNA-binding protein): involved in, TAS PMID:2087220
- tisB (membrane-depolarizing toxin TisB): acts upstream of or within, IEP PMID:15620655; IMP PMID:35377167 | involved in, IEA
- sulA (cell division inhibitor SulA): acts upstream of or within, IEP PMID:6361003 | involved in, IEA
- recA (DNA recombination/repair protein RecA): acts upstream of or within, IMP PMID:4600265 | involved in, TAS PMID:1103845; IDA PMID:19606142; IMP PMID:21764927; IEA
- lexA (DNA-binding transcriptional repressor LexA): acts upstream of or within, IMP PMID:3542969; IMP PMID:4343824 | involved in, IEA; IBA
- symE (nucleoid-associated protein SymE): acts upstream of or within, IEP PMID:17462020
- dinB (DNA polymerase IV): involved in, IEP PMID:6771759; IBA; IEA
- yafN (antitoxin YafN): involved in, NAS PMID:19837801
- recN (DNA repair protein RecN): acts upstream of or within, IEP PMID:2997124 | involved in, IBA; IEA
- dinI (DNA damage-inducible protein I): acts upstream of or within, IDA PMID:15489505 | involved in, IBA
- ruvB (Holliday junction branch migration complex subunit RuvB): acts upstream of or within, IEP PMID:2842314; RCA PMID:3279394 | involved in, IBA; IEA
- yebG (DNA damage-inducible protein YebG): acts upstream of or within, IEP PMID:9368369
- umuC (DNA polymerase V catalytic protein): involved in, IEP PMID:10760155; IDA PMID:19606142; IBA
- cho (excinuclease Cho): acts upstream of or within, IEP PMID:10760155
- dinG (ATP-dependent DNA helicase DinG): acts upstream of or within, IEP PMID:1577702 | involved in, IBA
- umuD (DNA polymerase V protein UmuD): involved in, IEP PMID:10760155; IBA
- uvrD (DNA helicase II): acts upstream of or within, EXP PMID:2536658
- ymfK (putative repressor protein YmfK): involved in, IBA

Genes annotated directly: involved in, IEA (5):
- uvrB (UvrABC excision nuclease subunit B)
- uvrC (UvrABC excision nuclease subunit C)
- recF (recombination mediator protein RecF)
- uvrA (UvrABC excision nuclease subunit A)
- recQ (ATP-dependent DNA helicase RecQ)

Complexes and other annotated entities (2):
- DNA polymerase V mutasome complex: involved in, IDA PMID:19606142
- YafNO toxin-antitoxin complex: involved in, NAS PMID:19837801
